GO term: NAD(P)H dehydrogenase (quinone) activity
Species: Dictyostelium discoideum
Database: Gene Ontology annotations
Description: Catalysis of the reaction: NAD(P)H + H+ + a quinone = NAD(P)+ + a quinol.
Identifier: GO:0003955
Parent terms: is a oxidoreductase activity, acting on NAD(P)H, quinone or similar compound as acceptor
Child terms with annotated genes: NADPH dehydrogenase (quinone) activity (1); NADH dehydrogenase (quinone) (non-electrogenic) activity (3)
Aspect: molecular function
Evidence codes: IBA biological aspect of ancestor; IEA electronic annotation; ISS sequence or structural similarity

Genes annotated directly (3):
- DDB_G0280551 (hypothetical protein): enables, IBA
- DDB_G0283649 (NADPH-dependent FMN reductase family protein): enables, ISS; IBA
- DDB_G0288729 (zinc-containing alcohol dehydrogenase): enables, IEA

Further genes annotated to more specific terms (2):
- DDB_G0271532 (pyridine nucleotide-disulphide oxidoreductase, NAD-binding region domain-containing protein)
- DDB_G0295661 (pyridine nucleotide-disulphide oxidoreductase, NAD-binding region domain-containing protein)
